osteogenesis imperfecta type 14
Caenorhabditis elegans, Alliance of Genome Resources disease annotations

An osteogenesis imperfecta that has material basis in mutation in the TMEM38B gene on chromosome 9q31.

Identifier: DOID:0110343
Synonyms: OI14; OI, type XIV; osteogenesis imperfecta type XIV; TMEM38B-RELATED CONDITION
Parent terms: is a monogenic disease; is a osteogenesis imperfecta
Evidence codes: IEA electronic annotation

Associated genes (2):
- tric-1B.2 (Trimeric intracellular cation channel type 1B.2): implicated via orthology, IEA based on TMEM38B (Hsa)
- tric-1B.1 (Trimeric intracellular cation channel type 1B.1): implicated via orthology, IEA based on TMEM38B (Hsa)
